Organism: Rattus norvegicus
Source: Gene Ontology annotations
Aspect: biological process
Evidence codes: IBA biological aspect of ancestor; IEA electronic annotation; ISO sequence orthology; ISS sequence or structural similarity

Genes annotated directly (6):
- Asip (agouti signaling protein): acts upstream of or within, ISO | involved in, ISS; ISO
- Cited1 (Cbp/p300 interacting transactivator with ED-rich tail 1): involved in, ISS; ISO
- Mc1r (melanocortin 1 receptor): acts upstream of or within, ISO | involved in, IBA
- Trpc1 (transient receptor potential cation channel, subfamily C, member 1): involved in, ISO
- Tyr (tyrosinase): acts upstream of or within, ISO | involved in, IBA; IEA; ISO
- Tyrp1 (tyrosinase-related protein 1): acts upstream of or within, ISO | involved in, IEA

Genes annotated directly: acts upstream of or within, ISO (4):
Oca2 Myo5a Dct Pmel

Further genes annotated to more specific terms (1):
- Slc45a2 (solute carrier family 45, member 2)

GO term: melanin biosynthetic process
The chemical reactions and pathways resulting in the formation of melanins, pigments largely of animal origin. High molecular weight polymers of indole quinone, they are irregular polymeric structures and are divided into three groups: allomelanins in the plant kingdom and eumelanins and phaeomelanins in the animal kingdom.
Identifier: GO:0042438
Synonyms: melanin anabolism; melanin biosynthesis; melanin formation; melanin synthesis
Parent terms: is a melanin metabolic process; is a secondary metabolite biosynthetic process; is a pigment biosynthetic process; is a phenol-containing compound biosynthetic process
Child terms with annotated genes: melanin biosynthetic process from tyrosine (3)
